GO term: lysosomal lumen
Species: Sus scrofa
Database: Gene Ontology annotations
Description: The volume enclosed within the lysosomal membrane.
Identifier: GO:0043202
Parent terms: is a vacuolar lumen; part of lysosome
Aspect: cellular component
Evidence codes: IBA biological aspect of ancestor; IEA electronic annotation; ISS sequence or structural similarity

Genes annotated directly (4):
- PLD3 (phospholipase D family member 3): is active in, IEA | located in, IEA
- IDS (iduronate 2-sulfatase): is active in, IEA | located in, IEA
- LGMN (legumain): is active in, IBA
- RNASET2 (ribonuclease T2): located in, IEA; ISS | is active in, ISS

Genes annotated directly: located in, IEA (10):
ACP2, EPDR1, FASLG, GBA1, MAN2B1, NEU1, NEU4, NSG1, PDGFRB, SNRNP70

Genes annotated directly: is active in, IEA (4):
- MAN2B2 (mannosidase alpha class 2B member 2)
- NAGLU (N-acetyl-alpha-glucosaminidase)
- SGSH (N-sulfoglucosamine sulfohydrolase)
- GUSB (glucuronidase beta)
